Organism: Xenopus tropicalis
Source: Gene Ontology annotations
Aspect: biological process
Evidence codes: IEA electronic annotation

Genes annotated directly (2):
- sez6l (seizure related 6 homolog-like): acts upstream of or within, IEA
- sez6l2 (seizure related 6 homolog like 2): acts upstream of or within, IEA

Further genes annotated to more specific terms (1):
- agtpbp1 (ATP/GTP binding carboxypeptidase 1)

GO term: cerebellar Purkinje cell layer development
The process whose specific outcome is the progression of the cerebellar Purkinje cell layer over time, from its formation to the mature structure. The Purkinje cell layer lies just underneath the molecular layer of the cerebellar cortex. It contains the neuronal cell bodies of the Purkinje cells that are arranged side by side in a single layer. Candelabrum interneurons are vertically oriented between the Purkinje cells. Purkinje neurons are inhibitory and provide the output of the cerebellar cortex through axons that project into the white matter. Extensive dendritic trees from the Purkinje cells extend upward in a single plane into the molecular layer where they synapse with parallel fibers of granule cells.
Identifier: GO:0021680
Parent terms: is a animal gross anatomical part developmental process; part of cerebellar cortex development
Child terms with annotated genes: cerebellar Purkinje cell layer morphogenesis (1)
